Organism: Homo sapiens
Source: Harmonizome dataset Pathway Commons Protein-Protein Interactions
Set type: interacting protein
Association: protein-protein associations from low-throughput or high-throughput protein-protein interaction data
Measurement: association by data aggregation

Genes (24):
IRF7, KRAS, IRF3, CDC37, RAD23B, FHL1, LTBR, ASCC2, PPP1CC, CDKN2A, INTS1, CREB1, CDKN1A, RIDA, PELI1, AIMP2, PIN1, LMO4, GSK3B, HRAS, PPP1CA, TK1, GSK3A, PELI2

Set: DEAF1
DEAF1 transcription factor. This gene encodes a zinc finger domain-containing protein that functions as a regulator of transcription. The encoded proteins binds to its own promoter as well as to that of several target genes. Activity of this protein is important in the regulation of embryonic development. Mutations in this gene have been found in individuals with autosomal dominant mental retardation. Alternative splicing results in multiple transcript variants. [provided by RefSeq, Jun 2014] (NCBI Entrez Gene Database, 10522)
Link: http://www.ncbi.nlm.nih.gov/gene/10522
